GO term: glutaminyl-tRNA aminoacylation
Species: Bos taurus
Database: Gene Ontology annotations
Description: The process of coupling glutamine to glutaminyl-tRNA, catalyzed by glutaminyl-tRNA synthetase. The glutaminyl-tRNA synthetase is a class-I synthetase. The activated amino acid is transferred to the 2'-OH group of a glutamine-accetping tRNA. The 2'-O-aminoacyl-tRNA will ultimately migrate to the 3' position via transesterification.
Identifier: GO:0006425
Parent terms: is a tRNA aminoacylation for protein translation
Aspect: biological process
Evidence codes: IBA biological aspect of ancestor; IEA electronic annotation; ISS sequence or structural similarity

Genes annotated directly (2):
- LARS1 (leucyl-tRNA synthetase 1): involved in, IEA
- QARS1 (glutaminyl-tRNA synthetase 1): involved in, IEA; ISS; IBA
